sound activated Johnston organ neuron
Drosophila melanogaster, Alliance of Genome Resources curated wild-type expression

Johnston organ neuron (JON) that is activated by near-field sound ranging from 4 Hz to 952 Hz, maximally at 90dB (Kamikouchi et al., 2009; Yorozu et al., 2009; Patella and Wilson, 2018). These neurons are transiently (phasically) activated by the onset and offset of arista displacement. Cells preferentially activated by low-frequency vibration are loosely distributed as a ring in the middle layer of JON cell bodies. Higher frequencies preferentially activate JON neurons with cell bodies located mainly in the inner layer, directly surrounding the antennal nerve (Kamikouchi et al., 2006), and lateral axons (Patella and Wilson, 2018).

Identifier: FBbt:00100002
Synonyms: Johnston organ neuron phasically activated by arista deflection; Johnston's organ neuron phasically activated by arista deflection; sound activated Johnston's organ neuron; vibration sensitive JON
Parent terms: is a auditory sensory neuron; is a Johnston organ neuron activated by antennal displacement

Genes expressed here (2):
- nompC (no mechanoreceptor potential C): (adult stage, in situ reporter) PMID:19279630
- nan (nanchung): (adult stage, in situ reporter) PMID:19279630
